Organism: Arabidopsis thaliana
Source: Plant Cistrome DAP-seq (O'Malley et al. 2016) (part 1 of 2)
Assay: DAP-seq on native, methylated leaf genomic DNA
Peaks: 13861
Target rule: peak summit from 1,000 bp upstream to 200 bp downstream of the gene start

Genes with a peak near their start (4586):
A/N-InvB, AAC2, AACT1, AAE13, AAE16, AAE17, AAP3, AARE, AATP1, ABA4, ABCA7, ABCB11, ABCB28, ABCB6, ABCC11, ABCC3, ABCC5, ABCE1, ABCG1, ABCG21, ABCG23, ABCG3, ABCG33, ABCG9, ABCI14,
ABCI16, ABCI9, ABF2, ABI3, ACA1, ACA10, ACA2, ACAT2, ACBP1, ACBP2, ACD32.1, ACHT4, ACHT5, ACI1, ACL, ACL5, ACO1, ACR10, ACR11, ACR4, ACR8, ACS, ACS11, ACS8, ACT12,
ACT2, ACT4, ACT8, ACT9, ADC2, ADF4, ADF5, ADG1, ADH1, ADNT1, ADPG1, ADR1, ADS4, ADT2, AER, AFH14, AFP2, AGAL2, AGC2-1, AGD6, AGD8, AGD9, AGF2, AGL103, AGL15,
AGL18, AGL24, AGL28, AGL6, AGL61, AGL62, AGL71, AGL8, AGO10, AGO3, AGO5, AGP1, AGP10, AGP17, AGP24, AGP25, AGP27, AGP41, AHL22, AHP3, AIP2, AIRP2, AKINBETA1, AL5, ALB3,
ALDH12A1, ALDH2B4, ALE1, ALIS1, ALL1, ALMT9, alpha-ADR, ANNAT3, ANNAT4, ANTR2, ANX2, AO4, AOX2, AP2, AP4.3A, APC2, APC8, APK3, APL4, APO1, APO4, APRL6, APS2, APS3, APT3,
APX2, AR192, ARA4, ARAB-1, ARAC9, ARASP, ARCK1, AREB3, ARF11, ARF3, ARF4, ARF9, ARGOS, ARK2, ARK3, ARL2, ARO1, ARO4, ARP4, ARR11, ARR7, ASD2, ASHH1, ASML2, ASP1,
AT-HSFA7B, AT-HSFB2B, AT1G01240, AT1G01250, AT1G01305, AT1G01320, AT1G01390, AT1G01500, AT1G01830, AT1G01840, AT1G02070, AT1G02074, AT1G02150, AT1G02260, AT1G02360, AT1G02370, AT1G02380, AT1G02391, AT1G02470, AT1G02710, AT1G02952, AT1G03040, AT1G03280, AT1G03440, AT1G03620,
AT1G03670, AT1G03720, AT1G03730, AT1G03890, AT1G04030, AT1G04090, AT1G04330, AT1G04430, AT1G04500, AT1G04501, AT1G04660, AT1G04684, AT1G04990, AT1G05080, AT1G05290, AT1G05310, AT1G05320, AT1G05520, AT1G05562, AT1G05577, AT1G05675, AT1G05720, AT1G05740, AT1G05925, AT1G05930,
AT1G06020, AT1G06149, AT1G06210, AT1G06340, AT1G06360, AT1G06420, AT1G06440, AT1G06450, AT1G06475, AT1G06810, AT1G06840, AT1G06890, AT1G06900, AT1G07030, AT1G07080, AT1G07120, AT1G07135, AT1G07200, AT1G07210, AT1G07300, AT1G07473, AT1G07476, AT1G07480, AT1G07520, AT1G07650,
AT1G07660, AT1G07690, AT1G07700, AT1G07870, AT1G08050, AT1G08165, AT1G08315, AT1G08590, AT1G08670, AT1G08890, AT1G08940, AT1G09040, AT1G09290, AT1G09300, AT1G09320, AT1G09400, AT1G09410, AT1G09460, AT1G09470, AT1G09480, AT1G09500, AT1G09520, AT1G09575, AT1G09580, AT1G09640,
AT1G09710, AT1G09812, AT1G09880, AT1G09980, AT1G10020, AT1G10040, AT1G10050, AT1G10090, AT1G10095, AT1G10120, AT1G10150, AT1G10610, AT1G10750, AT1G11030, AT1G11120, AT1G11160, AT1G11210, AT1G11362, AT1G11920, AT1G11940, AT1G11960, AT1G11970, AT1G12211, AT1G12380, AT1G12411,
AT1G12440, AT1G12451, AT1G12460, AT1G12490, AT1G12620, AT1G12660, AT1G12760, AT1G12800, AT1G12805, AT1G12810, AT1G12890, AT1G13195, AT1G13230, AT1G13310, AT1G13360, AT1G13380, AT1G13390, AT1G13605, AT1G13670, AT1G13920, AT1G13930, AT1G14010, AT1G14020, AT1G14040, AT1G14190,
AT1G14460, AT1G14470, AT1G14480, AT1G14490, AT1G14500, AT1G14518, AT1G14590, AT1G14630, AT1G14686, AT1G14755, AT1G14770, AT1G14910, AT1G14970, AT1G15090, AT1G15240, AT1G15270, AT1G15280, AT1G15370, AT1G15450, AT1G15490, AT1G15757, AT1G15760, AT1G15970, AT1G16022, AT1G16210,
AT1G16220, AT1G16310, AT1G16430, AT1G16500, AT1G16515, AT1G16520, AT1G16630, AT1G16635, AT1G16650, AT1G16670, AT1G16680, AT1G16750, AT1G16810, AT1G16820, AT1G16840, AT1G16870, AT1G16905, AT1G16930, AT1G17230, AT1G17340, AT1G17360, AT1G17570, AT1G17744, AT1G18090, AT1G18290,
AT1G18460, AT1G18530, AT1G18770, AT1G18773, AT1G18871, AT1G19000, AT1G19010, AT1G19160, AT1G19170, AT1G19320, AT1G19330, AT1G19340, AT1G19370, AT1G19390, AT1G19530, AT1G19600, AT1G19840, AT1G19930, AT1G20240, AT1G20360, AT1G20530, AT1G20550, AT1G20670, AT1G20680, AT1G20800,
AT1G20810, AT1G20823, AT1G20890, AT1G20910, AT1G21000, AT1G21090, AT1G21140, AT1G21327, AT1G21350, AT1G21420, AT1G21500, AT1G21520, AT1G21530, AT1G21740, AT1G21800, AT1G21810, AT1G21835, AT1G21960, AT1G22065, AT1G22110, AT1G22160, AT1G22230, AT1G22440, AT1G22610, AT1G22810,
AT1G22830, AT1G22882, AT1G22890, AT1G22970, AT1G22980, AT1G23074, AT1G23130, AT1G23180, AT1G23270, AT1G23340, AT1G23440, AT1G23940, AT1G24130, AT1G24210, AT1G24256, AT1G24310, AT1G24320, AT1G24330, AT1G24388, AT1G24440, AT1G24570, AT1G24620, AT1G25230, AT1G25320, AT1G25500,
AT1G25570, AT1G26180, AT1G26190, AT1G26235, AT1G26290, AT1G26380, AT1G26450, AT1G26590, AT1G26610, AT1G26660, AT1G26680, AT1G26730, AT1G26790, AT1G26798, AT1G26930, AT1G27050, AT1G27070, AT1G27170, AT1G27200, AT1G27250, AT1G27290, AT1G27330, AT1G27385, AT1G27461, AT1G27595,
AT1G27750, AT1G27752, AT1G27900, AT1G28007, AT1G28040, AT1G28060, AT1G28080, AT1G28090, AT1G28100, AT1G28190, AT1G28306, AT1G28395, AT1G28500, AT1G28630, AT1G28710, AT1G28740, AT1G28750, AT1G28760, AT1G29120, AT1G29240, AT1G29290, AT1G29310, AT1G29560, AT1G29950, AT1G29951,
AT1G29952, AT1G29980, AT1G30016, AT1G30050, AT1G30250, AT1G30600, AT1G30780, AT1G30795, AT1G30845, AT1G30925, AT1G30930, AT1G31175, AT1G31270, AT1G31300, AT1G31310, AT1G31319, AT1G31440, AT1G31875, AT1G32030, AT1G32090, AT1G32140, AT1G32470, AT1G32860, AT1G33475, AT1G33480,
AT1G33607, AT1G33680, AT1G33950, AT1G34030, AT1G34320, AT1G34470, AT1G34560, AT1G35290, AT1G35350, AT1G35545, AT1G36095, AT1G36920, AT1G36925, AT1G36942, AT1G36970, AT1G42980, AT1G43005, AT1G43171, AT1G44020, AT1G44542, AT1G44608, AT1G44674, AT1G44790, AT1G44890, AT1G46554,
AT1G47271, AT1G47278, AT1G47370, AT1G47390, AT1G47578, AT1G47810, AT1G48070, AT1G48080, AT1G48180, AT1G48200, AT1G48210, AT1G48220, AT1G48530, AT1G48540, AT1G48745, AT1G48750, AT1G48830, AT1G48840, AT1G48953, AT1G48960, AT1G49310, AT1G49390, AT1G49470, AT1G49560, AT1G49580,
AT1G49730, AT1G49740, AT1G49840, AT1G49990, AT1G50020, AT1G50100, AT1G50110, AT1G50325, AT1G50470, AT1G50570, AT1G50603, AT1G50750, AT1G50760, AT1G50820, AT1G51130, AT1G51200, AT1G51300, AT1G51330, AT1G51340, AT1G51355, AT1G51400, AT1G51480, AT1G51520, AT1G51530, AT1G51538,
AT1G51610, AT1G51770, AT1G51805, AT1G52130, AT1G52190, AT1G52300, AT1G52320, AT1G52350, AT1G52360, AT1G52540, AT1G52630, AT1G52820, AT1G53010, AT1G53039, AT1G53040, AT1G53163, AT1G53430, AT1G53625, AT1G53780, AT1G53785, AT1G54020, AT1G54280, AT1G54310, AT1G54460, AT1G54775,
AT1G55070, AT1G55170, AT1G55200, AT1G55210, AT1G55240, AT1G55265, AT1G55390, AT1G55525, AT1G55546, AT1G55550, AT1G55690, AT1G55800, AT1G55840, AT1G55950, AT1G56080, AT1G56085, AT1G56320, AT1G56418, AT1G57610, AT1G57630, AT1G57720, AT1G57775, AT1G57790, AT1G57906, AT1G58037,
AT1G58060, AT1G58070, AT1G58090, AT1G58110, AT1G58242, AT1G58590, AT1G58602, AT1G59453, AT1G59550, AT1G59910, AT1G60060, AT1G60160, AT1G60230, AT1G60783, AT1G60820, AT1G61090, AT1G61105, AT1G61165, AT1G61170, AT1G61240, AT1G61350, AT1G61400, AT1G61575, AT1G61730, AT1G61910,
AT1G62030, AT1G62045, AT1G62250, AT1G62270, AT1G62305, AT1G62310, AT1G62330, AT1G62350, AT1G62870, AT1G62880, AT1G63105, AT1G63110, AT1G63205, AT1G63206, AT1G63300, AT1G63480, AT1G63510, AT1G63520, AT1G63730, AT1G63855, AT1G64020, AT1G64150, AT1G64180, AT1G64195, AT1G64235,
AT1G64290, AT1G64355, AT1G64580, AT1G64610, AT1G64700, AT1G64760, AT1G64920, AT1G65070, AT1G65160, AT1G65180, AT1G65342, AT1G65690, AT1G65710, AT1G65810, AT1G65830, AT1G66020, AT1G66173, AT1G66760, AT1G66855, AT1G66890, AT1G67000, AT1G67270, AT1G67325, AT1G67330, AT1G67340,
AT1G67360, AT1G67530, AT1G67640, AT1G67720, AT1G67790, AT1G67800, AT1G67860, AT1G68400, AT1G68430, AT1G68500, AT1G68585, AT1G68810, AT1G68820, AT1G68862, AT1G68920, AT1G68935, AT1G69030, AT1G69080, AT1G69170, AT1G69250, AT1G69290, AT1G69350, AT1G69420, AT1G69485, AT1G69570,
AT1G69572, AT1G69580, AT1G69790, AT1G69800, AT1G69818, AT1G69825, AT1G69890, AT1G69910, AT1G70030, AT1G70110, AT1G70120, AT1G70130, AT1G70200, AT1G70270, AT1G70280, AT1G70390, AT1G70630, AT1G70740, AT1G70780, AT1G70782, AT1G70960, AT1G70985, AT1G70990, AT1G71020, AT1G71110,
AT1G71360, AT1G71420, AT1G71430, AT1G71530, AT1G71690, AT1G71810, AT1G71870, AT1G72010, AT1G72175, AT1G72416, AT1G72570, AT1G72600, AT1G72720, AT1G72790, AT1G72950, AT1G72960, AT1G73110, AT1G73120, AT1G73130, AT1G73325, AT1G73380, AT1G73440, AT1G73510, AT1G73650, AT1G73660,
AT1G73900, AT1G74010, AT1G74440, AT1G74510, AT1G74545, AT1G74580, AT1G74680, AT1G74790, AT1G75060, AT1G75070, AT1G75090, AT1G75295, AT1G75580, AT1G75717, AT1G75760, AT1G75800, AT1G75810, AT1G75891, AT1G76070, AT1G76110, AT1G76270, AT1G76360, AT1G76380, AT1G76405, AT1G76620,
AT1G76660, AT1G76770, AT1G76800, AT1G76910, AT1G76994, AT1G77020, AT1G77060, AT1G77400, AT1G77405, AT1G77480, AT1G77500, AT1G77580, AT1G77655, AT1G77660, AT1G77680, AT1G77750, AT1G77885, AT1G77890, AT1G77940, AT1G78030, AT1G78110, AT1G78250, AT1G78265, AT1G78400, AT1G78530,
AT1G78865, AT1G78880, AT1G78882, AT1G78890, AT1G78940, AT1G79480, AT1G79520, AT1G79529, AT1G79770, AT1G79980, AT1G79990, AT1G80120, AT1G80140, AT1G80220, AT1G80245, AT1G80325, AT1G80450, AT1G80510, AT1G80630, AT1G80640, AT1G80750, AT1G80810, AT1G80831, AT1G80970, AT2G01023,
AT2G01210, AT2G01275, AT2G01410, AT2G01422, AT2G01580, AT2G01710, AT2G01720, AT2G01740, AT2G01800, AT2G01900, AT2G01913, AT2G01990, AT2G02400, AT2G02520, AT2G02880, AT2G02890, AT2G02900, AT2G03250, AT2G03580, AT2G03740, AT2G03770, AT2G03780, AT2G04020, AT2G04045, AT2G04050,
AT2G04070, AT2G04495, AT2G04675, AT2G04740, AT2G05250, AT2G05270, AT2G05294, AT2G05330, AT2G05420, AT2G05500, AT2G05510, AT2G05540, AT2G05580, AT2G06500, AT2G07042, AT2G07190, AT2G07280, AT2G07687, AT2G10020, AT2G10537, AT2G10940, AT2G11270, AT2G11620, AT2G13295, AT2G13450,
AT2G13720, AT2G13900, AT2G14160, AT2G14270, AT2G14520, AT2G14690, AT2G14692, AT2G14700, AT2G14830, AT2G14870, AT2G14878, AT2G15025, AT2G15170, AT2G15240, AT2G15270, AT2G15320, AT2G15440, AT2G15730, AT2G15760, AT2G15830, AT2G15980, AT2G16005, AT2G16019, AT2G16020, AT2G16200,
AT2G16365, AT2G16530, AT2G16535, AT2G16594, AT2G16880, AT2G16881, AT2G17080, AT2G17140, AT2G17525, AT2G17723, AT2G17760, AT2G17860, AT2G17880, AT2G17990, AT2G18070, AT2G18140, AT2G18360, AT2G18370, AT2G18400, AT2G18590, AT2G18750, AT2G18770, AT2G18780, AT2G18850, AT2G18910,
AT2G18920, AT2G18930, AT2G18969, AT2G19010, AT2G19210, AT2G19310, AT2G19350, AT2G19420, AT2G19540, AT2G19572, AT2G19582, AT2G19700, AT2G19710, AT2G19850, AT2G20320, AT2G20450, AT2G20550, AT2G20590, AT2G20721, AT2G20722, AT2G20723, AT2G20725, AT2G20740, AT2G20921, AT2G21010,
AT2G21080, AT2G21160, AT2G21188, AT2G21190, AT2G21300, AT2G21390, AT2G21670, AT2G21680, AT2G21810, AT2G21860, AT2G22145, AT2G22345, AT2G22420, AT2G22482, AT2G22520, AT2G22600, AT2G22660, AT2G22941, AT2G23040, AT2G23360, AT2G23400, AT2G23440, AT2G23450, AT2G23520, AT2G23530,
AT2G23680, AT2G23700, AT2G23780, AT2G23790, AT2G23890, AT2G23940, AT2G23950, AT2G24040, AT2G24140, AT2G24230, AT2G24250, AT2G24285, AT2G24290, AT2G24440, AT2G24617, AT2G24696, AT2G24700, AT2G24755, AT2G24880, AT2G24990, AT2G25070, AT2G25130, AT2G25220, AT2G25430, AT2G25460,
AT2G25480, AT2G25482, AT2G25530, AT2G25565, AT2G25590, AT2G25650, AT2G25790, AT2G25920, AT2G25970, AT2G26050, AT2G26190, AT2G26230, AT2G26267, AT2G26270, AT2G26340, AT2G26380, AT2G26390, AT2G26440, AT2G26600, AT2G26695, AT2G26750, AT2G26800, AT2G26882, AT2G27060, AT2G27140,
AT2G27160, AT2G27280, AT2G27402, AT2G27500, AT2G27505, AT2G27560, AT2G27650, AT2G27680, AT2G27700, AT2G27710, AT2G27730, AT2G27740, AT2G27950, AT2G28050, AT2G28080, AT2G28120, AT2G28140, AT2G28270, AT2G28310, AT2G28315, AT2G28320, AT2G28410, AT2G28480, AT2G28580, AT2G28671,
AT2G28690, AT2G28870, AT2G29520, AT2G29810, AT2G29995, AT2G30032, AT2G30050, AT2G30160, AT2G30350, AT2G30362, AT2G30380, AT2G30450, AT2G30460, AT2G30540, AT2G30600, AT2G30620, AT2G30650, AT2G30700, AT2G30925, AT2G30930, AT2G30940, AT2G30960, AT2G31005, AT2G31010, AT2G31035,
AT2G31050, AT2G31110, AT2G31218, AT2G31335, AT2G31345, AT2G31390, AT2G31432, AT2G31820, AT2G31920, AT2G31930, AT2G32000, AT2G32090, AT2G32110, AT2G32190, AT2G32210, AT2G32235, AT2G32240, AT2G32280, AT2G32295, AT2G32310, AT2G32315, AT2G32487, AT2G32730, AT2G32795, AT2G32820,
AT2G32970, AT2G33400, AT2G33435, AT2G33509, AT2G33720, AT2G33840, AT2G33960, AT2G33970, AT2G34080, AT2G34140, AT2G34150, AT2G34186, AT2G34190, AT2G34200, AT2G34240, AT2G34290, AT2G34350, AT2G34400, AT2G34510, AT2G34540, AT2G34670, AT2G34910, AT2G34950, AT2G35120, AT2G35170,
AT2G35345, AT2G35360, AT2G35540, AT2G35730, AT2G35736, AT2G35820, AT2G35880, AT2G35970, AT2G36200, AT2G36300, AT2G36330, AT2G36340, AT2G36500, AT2G36550, AT2G36570, AT2G36600, AT2G36650, AT2G36695, AT2G36835, AT2G36885, AT2G36916, AT2G36920, AT2G37030, AT2G37050, AT2G37100,
AT2G37420, AT2G37435, AT2G37610, AT2G37780, AT2G37900, AT2G37910, AT2G38090, AT2G38150, AT2G38250, AT2G38370, AT2G38410, AT2G38420, AT2G38510, AT2G38610, AT2G38660, AT2G39260, AT2G39270, AT2G39390, AT2G39400, AT2G39410, AT2G39430, AT2G39445, AT2G39710, AT2G39790, AT2G39795,
AT2G39850, AT2G39851, AT2G39860, AT2G39910, AT2G39980, AT2G40120, AT2G40233, AT2G40390, AT2G40520, AT2G40560, AT2G40570, AT2G40580, AT2G40590, AT2G40815, AT2G40820, AT2G40910, AT2G41060, AT2G41250, AT2G41330, AT2G41550, AT2G41800, AT2G41835, AT2G42030, AT2G42040, AT2G42080,
AT2G42100, AT2G42170, AT2G42290, AT2G42300, AT2G42320, AT2G42360, AT2G42690, AT2G42700, AT2G42720, AT2G42835, AT2G43110, AT2G43120, AT2G43160, AT2G43340, AT2G43420, AT2G43440, AT2G43445, AT2G43450, AT2G43530, AT2G43730, AT2G43740, AT2G43795, AT2G43945, AT2G43990, AT2G44000,
AT2G44120, AT2G44130, AT2G44210, AT2G44280, AT2G44360, AT2G44581, AT2G44600, AT2G44670, AT2G45060, AT2G45300, AT2G45340, AT2G45380, AT2G45390, AT2G45434, AT2G45460, AT2G45540, AT2G45590, AT2G45600, AT2G45750, AT2G45820, AT2G46200, AT2G46250, AT2G46567, AT2G46810, AT2G46890,
AT2G46900, AT2G46915, AT2G47250, AT2G47630, AT2G47960, AT2G48020, AT3G01060, AT3G01175, AT3G01202, AT3G01310, AT3G01325, AT3G01350, AT3G01435, AT3G01450, AT3G01690, AT3G01710, AT3G01750, AT3G01810, AT3G01920, AT3G02070, AT3G02120, AT3G02200, AT3G02220, AT3G02290, AT3G02400,
AT3G02490, AT3G02500, AT3G02620, AT3G02770, AT3G02840, AT3G02880, AT3G02910, AT3G02930, AT3G03010, AT3G03020, AT3G03270, AT3G03350, AT3G03360, AT3G03550, AT3G03700, AT3G03726, AT3G03730, AT3G03770, AT3G03790, AT3G03828, AT3G03880, AT3G03940, AT3G04040, AT3G04170, AT3G04220,
AT3G04545, AT3G04590, AT3G04600, AT3G04855, AT3G05155, AT3G05230, AT3G05320, AT3G05327, AT3G05540, AT3G05545, AT3G05640, AT3G05725, AT3G05741, AT3G05746, AT3G05770, AT3G05905, AT3G05910, AT3G06019, AT3G06070, AT3G06090, AT3G06142, AT3G06210, AT3G06340, AT3G06390, AT3G06455,
AT3G06750, AT3G06770, AT3G06890, AT3G07190, AT3G07290, AT3G07320, AT3G07500, AT3G07540, AT3G07568, AT3G07570, AT3G07620, AT3G07690, AT3G07820, AT3G07920, AT3G07930, AT3G08030, AT3G08600, AT3G08610, AT3G08620, AT3G08762, AT3G08943, AT3G08947, AT3G09010, AT3G09380, AT3G09405,
AT3G09440, AT3G09505, AT3G09800, AT3G09870, AT3G10015, AT3G10120, AT3G10130, AT3G10330, AT3G10430, AT3G10440, AT3G10526, AT3G10790, AT3G10880, AT3G10915, AT3G10930, AT3G10990, AT3G11000, AT3G11180, AT3G11210, AT3G11230, AT3G11385, AT3G11405, AT3G11490, AT3G11690, AT3G11740,
AT3G11773, AT3G11830, AT3G11880, AT3G12030, AT3G12150, AT3G12180, AT3G12470, AT3G12730, AT3G12915, AT3G12950, AT3G13000, AT3G13180, AT3G13190, AT3G13310, AT3G13480, AT3G13525, AT3G13594, AT3G13630, AT3G13650, AT3G13760, AT3G13770, AT3G13800, AT3G13820, AT3G13930, AT3G13980,
AT3G13990, AT3G14060, AT3G14075, AT3G14170, AT3G14250, AT3G14260, AT3G14595, AT3G14730, AT3G14840, AT3G14860, AT3G14880, AT3G15351, AT3G15356, AT3G15357, AT3G15380, AT3G15420, AT3G15430, AT3G15578, AT3G15690, AT3G15720, AT3G15800, AT3G15870, AT3G16020, AT3G16070, AT3G16160,
AT3G16180, AT3G16220, AT3G16230, AT3G16280, AT3G16330, AT3G16350, AT3G16530, AT3G16552, AT3G16555, AT3G16565, AT3G16660, AT3G16800, AT3G16820, AT3G16940, AT3G17060, AT3G17080, AT3G17120, AT3G17155, AT3G17160, AT3G17190, AT3G17270, AT3G17400, AT3G17450, AT3G17490, AT3G17500,
AT3G17580, AT3G17770, AT3G17780, AT3G17800, AT3G17850, AT3G17890, AT3G17920, AT3G17998, AT3G18020, AT3G18420, AT3G18450, AT3G18640, AT3G18773, AT3G18900, AT3G18940, AT3G19010, AT3G19030, AT3G19035, AT3G19085, AT3G19100, AT3G19360, AT3G19440, AT3G19790, AT3G19800, AT3G20015,
AT3G20155, AT3G20200, AT3G20260, AT3G20270, AT3G20360, AT3G20555, AT3G20557, AT3G20730, AT3G20898, AT3G20920, AT3G20930, AT3G20966, AT3G21080, AT3G21330, AT3G21338, AT3G21340, AT3G21360, AT3G21390, AT3G21410, AT3G21540, AT3G21650, AT3G21710, AT3G21770, AT3G22022, AT3G22070,
AT3G22072, AT3G22104, AT3G22270, AT3G22510, AT3G22520, AT3G22600, AT3G22620, AT3G22710, AT3G22968, AT3G22970, AT3G23190, AT3G23200, AT3G23390, AT3G23420, AT3G23910, AT3G23955, AT3G23960, AT3G24110, AT3G24230, AT3G24250, AT3G24420, AT3G24480, AT3G24517, AT3G24700, AT3G25014,
AT3G25030, AT3G25090, AT3G25120, AT3G25130, AT3G25190, AT3G25210, AT3G25233, AT3G25240, AT3G25290, AT3G25580, AT3G25597, AT3G25610, AT3G25660, AT3G25670, AT3G25727, AT3G25750, AT3G26040, AT3G26380, AT3G26460, AT3G26470, AT3G26511, AT3G26747, AT3G26750, AT3G26760, AT3G26860,
AT3G26935, AT3G26950, AT3G27025, AT3G27027, AT3G27040, AT3G27050, AT3G27150, AT3G27230, AT3G27320, AT3G27330, AT3G27340, AT3G27400, AT3G27416, AT3G27420, AT3G27590, AT3G27700, AT3G27835, AT3G27884, AT3G28155, AT3G28216, AT3G28220, AT3G28243, AT3G28250, AT3G28310, AT3G28330,
AT3G28540, AT3G28550, AT3G28560, AT3G28600, AT3G28610, AT3G28620, AT3G28660, AT3G28690, AT3G28715, AT3G28760, AT3G28960, AT3G29050, AT3G29075, AT3G29080, AT3G29130, AT3G29255, AT3G29431, AT3G29633, AT3G30220, AT3G30230, AT3G30235, AT3G30300, AT3G30345, AT3G30705, AT3G32036,
AT3G32160, AT3G32180, AT3G32904, AT3G33528, AT3G33530, AT3G41761, AT3G42130, AT3G42390, AT3G42830, AT3G42850, AT3G42860, AT3G42870, AT3G42940, AT3G43150, AT3G43250, AT3G43490, AT3G43610, AT3G43900, AT3G44090, AT3G44160, AT3G44171, AT3G44280, AT3G44440, AT3G44760, AT3G44780,
AT3G44830, AT3G44955, AT3G44960, AT3G45160, AT3G45230, AT3G45248, AT3G45285, AT3G45390, AT3G45400, AT3G45630, AT3G45740, AT3G45810, AT3G45851, AT3G46190, AT3G46240, AT3G46500, AT3G46690, AT3G46720, AT3G46910, AT3G46990, AT3G47050, AT3G47120, AT3G47130, AT3G47150, AT3G47200,
AT3G47380, AT3G47400, AT3G47590, AT3G47610, AT3G47800, AT3G48060, AT3G48208, AT3G48230, AT3G48240, AT3G48440, AT3G48450, AT3G48540, AT3G48550, AT3G48840, AT3G48970, AT3G48980, AT3G49055, AT3G49140, AT3G49142, AT3G49150, AT3G49210, AT3G49540, AT3G49610, AT3G49930, AT3G49950,
AT3G49960, AT3G50120, AT3G50200, AT3G50350, AT3G50650, AT3G50695, AT3G50780, AT3G50808, AT3G50845, AT3G50860, AT3G50910, AT3G51075, AT3G51130, AT3G51140, AT3G51210, AT3G51230, AT3G51290, AT3G51340, AT3G51400, AT3G51560, AT3G51570, AT3G51620, AT3G51632, AT3G51710, AT3G51720,
AT3G51750, AT3G51870, AT3G52220, AT3G52230, AT3G52260, AT3G52480, AT3G52520, AT3G52530, AT3G52535, AT3G52610, AT3G52870, AT3G52900, AT3G53010, AT3G53065, AT3G53070, AT3G53220, AT3G53235, AT3G53380, AT3G53390, AT3G53400, AT3G53402, AT3G53560, AT3G53950, AT3G53965, AT3G53970,
AT3G54070, AT3G54080, AT3G54120, AT3G54150, AT3G54160, AT3G54210, AT3G54270, AT3G54290, AT3G54310, AT3G54390, AT3G54410, AT3G54500, AT3G54550, AT3G54625, AT3G54760, AT3G54780, AT3G55350, AT3G55430, AT3G55520, AT3G55677, AT3G55720, AT3G56420, AT3G56430, AT3G56480, AT3G56520,
AT3G56540, AT3G56580, AT3G56720, AT3G56730, AT3G56760, AT3G56810, AT3G56820, AT3G57072, AT3G57120, AT3G57160, AT3G57310, AT3G57450, AT3G57590, AT3G57600, AT3G57640, AT3G57710, AT3G57720, AT3G57830, AT3G57930, AT3G57940, AT3G57965, AT3G57990, AT3G58210, AT3G58230, AT3G58260,
AT3G58290, AT3G58310, AT3G58420, AT3G58530, AT3G58600, AT3G58630, AT3G58720, AT3G58760, AT3G58770, AT3G58880, AT3G58890, AT3G59080, AT3G59190, AT3G59210, AT3G59230, AT3G59340, AT3G59350, AT3G59440, AT3G59540, AT3G59570, AT3G59580, AT3G59590, AT3G59660, AT3G59670, AT3G59680,
AT3G59730, AT3G59750, AT3G59850, AT3G60320, AT3G60328, AT3G60450, AT3G60560, AT3G60590, AT3G60670, AT3G60680, AT3G60850, AT3G61100, AT3G61105, AT3G61111, AT3G61389, AT3G61390, AT3G61610, AT3G61660, AT3G61670, AT3G61678, AT3G61790, AT3G61820, AT3G61825, AT3G61950, AT3G61962,
AT3G62010, AT3G62270, AT3G62460, AT3G62620, AT3G62820, AT3G62860, AT3G62900, AT3G62970, AT3G63050, AT3G63070, AT3G63240, AT3G63340, AT3G63450, AT3G66652, AT4G00130, AT4G00200, AT4G00305, AT4G00320, AT4G00560, AT4G00840, AT4G00880, AT4G00890, AT4G00910, AT4G00955, AT4G00980,
AT4G00985, AT4G01020, AT4G01130, AT4G01455, AT4G01460, AT4G01593, AT4G01600, AT4G01671, AT4G01860, AT4G01865, AT4G01960, AT4G02005, AT4G02010, AT4G02030, AT4G02100, AT4G02200, AT4G02410, AT4G02480, AT4G02540, AT4G02610, AT4G02620, AT4G02630, AT4G02660, AT4G02690, AT4G02820,
AT4G02940, AT4G03010, AT4G03230, AT4G03340, AT4G04180, AT4G04200, AT4G04315, AT4G04460, AT4G04601, AT4G04630, AT4G04650, AT4G04670, AT4G04750, AT4G04960, AT4G04972, AT4G05018, AT4G05060, AT4G05170, AT4G05260, AT4G05490, AT4G05540, AT4G05620, AT4G06490, AT4G06599, AT4G07524,
AT4G07786, AT4G08035, AT4G08039, AT4G08160, AT4G08170, AT4G08176, AT4G08270, AT4G08370, AT4G08460, AT4G08690, AT4G08850, AT4G08967, AT4G08990, AT4G09040, AT4G09090, AT4G09130, AT4G09160, AT4G09462, AT4G09500, AT4G09660, AT4G09750, AT4G09880, AT4G09950, AT4G09965, AT4G09970,
AT4G10390, AT4G10613, AT4G10630, AT4G10890, AT4G11120, AT4G11170, AT4G11270, AT4G11440, AT4G11450, AT4G11560, AT4G11570, AT4G11670, AT4G11680, AT4G11690, AT4G11950, AT4G12432, AT4G12690, AT4G12840, AT4G12850, AT4G12950, AT4G13180, AT4G13330, AT4G13505, AT4G13550, AT4G13580,
AT4G13590, AT4G13600, AT4G13710, AT4G13990, AT4G14020, AT4G14060, AT4G14090, AT4G14096, AT4G14165, AT4G14226, AT4G14250, AT4G14301, AT4G14342, AT4G14380, AT4G14403, AT4G14615, AT4G14740, AT4G14746, AT4G15160, AT4G15242, AT4G15420, AT4G15430, AT4G15460, AT4G15660, AT4G15670,
AT4G15690, AT4G15710, AT4G15720, AT4G15830, AT4G15840, AT4G16024, AT4G16140, AT4G16270, AT4G16447, AT4G16451, AT4G16470, AT4G16475, AT4G16650, AT4G16680, AT4G16695, AT4G16720, AT4G16745, AT4G16748, AT4G16807, AT4G17240, AT4G17245, AT4G17250, AT4G17280, AT4G17360, AT4G17370

Regulon: OBP4 binding targets
Family: C2C2dof
Product: OBF binding protein 4
GEO sample: GSM1925197
